purine-specific mismatch base pair DNA N-glycosylase activity
Escherichia coli K-12, Gene Ontology annotations

Catalysis of the removal of purines present in mismatches, especially opposite oxidized purines, by cleaving the N-C1' glycosidic bond between the target damaged DNA base and the deoxyribose sugar. The reaction releases a free base and leaves an apurinic (AP) site.

Identifier: GO:0000701
Parent terms: is a mismatch base pair DNA N-glycosylase activity
Aspect: molecular function
Evidence codes: IBA biological aspect of ancestor; IEA electronic annotation

Genes annotated directly (1):
- mutY (adenine DNA glycosylase): enables, IEA; IBA
